Biliary atresia
Homo sapiens, miEAA, MNDR precursor

microRNAs (545):
hsa-let-7a-1, hsa-let-7a-2, hsa-let-7a-3, hsa-let-7b, hsa-let-7c, hsa-let-7d, hsa-let-7e, hsa-let-7f-1, hsa-let-7f-2, hsa-let-7g, hsa-let-7i, hsa-mir-1-1, hsa-mir-1-2, hsa-mir-100, hsa-mir-101-1, hsa-mir-101-2, hsa-mir-103a-1, hsa-mir-103a-2, hsa-mir-103b-1, hsa-mir-103b-2, hsa-mir-105-1, hsa-mir-105-2, hsa-mir-106a, hsa-mir-106b, hsa-mir-107,
hsa-mir-10a, hsa-mir-10b, hsa-mir-1179, hsa-mir-1180, hsa-mir-1181, hsa-mir-1183, hsa-mir-1202, hsa-mir-1207, hsa-mir-122, hsa-mir-1224, hsa-mir-1227, hsa-mir-1228, hsa-mir-1229, hsa-mir-1231, hsa-mir-1233-1, hsa-mir-1233-2, hsa-mir-1234, hsa-mir-1236, hsa-mir-124-1, hsa-mir-124-2, hsa-mir-124-3, hsa-mir-1245a, hsa-mir-1245b, hsa-mir-1246, hsa-mir-1247,
hsa-mir-1249, hsa-mir-1256, hsa-mir-1258, hsa-mir-125a, hsa-mir-125b-1, hsa-mir-125b-2, hsa-mir-126, hsa-mir-1260a, hsa-mir-1266, hsa-mir-127, hsa-mir-1271, hsa-mir-1273c, hsa-mir-1275, hsa-mir-128-1, hsa-mir-128-2, hsa-mir-1285-1, hsa-mir-1285-2, hsa-mir-1286, hsa-mir-1287, hsa-mir-129-1, hsa-mir-129-2, hsa-mir-1290, hsa-mir-1293, hsa-mir-1296, hsa-mir-1297,
hsa-mir-1299, hsa-mir-1301, hsa-mir-1302-1, hsa-mir-1302-2, hsa-mir-1302-3, hsa-mir-1302-4, hsa-mir-1302-5, hsa-mir-1302-6, hsa-mir-1302-7, hsa-mir-1302-8, hsa-mir-1303, hsa-mir-1305, hsa-mir-130a, hsa-mir-130b, hsa-mir-132, hsa-mir-1322, hsa-mir-1323, hsa-mir-133a-1, hsa-mir-133a-2, hsa-mir-133b, hsa-mir-134, hsa-mir-135a-1, hsa-mir-135a-2, hsa-mir-135b, hsa-mir-136,
hsa-mir-138-1, hsa-mir-138-2, hsa-mir-139, hsa-mir-140, hsa-mir-141, hsa-mir-142, hsa-mir-143, hsa-mir-144, hsa-mir-145, hsa-mir-1469, hsa-mir-146a, hsa-mir-146b, hsa-mir-1471, hsa-mir-147a, hsa-mir-147b, hsa-mir-148a, hsa-mir-148b, hsa-mir-149, hsa-mir-150, hsa-mir-151a, hsa-mir-151b, hsa-mir-152, hsa-mir-153-1, hsa-mir-153-2, hsa-mir-154,
hsa-mir-155, hsa-mir-15a, hsa-mir-15b, hsa-mir-16-1, hsa-mir-16-2, hsa-mir-17, hsa-mir-181a-1, hsa-mir-181a-2, hsa-mir-181b-1, hsa-mir-181b-2, hsa-mir-181c, hsa-mir-181d, hsa-mir-182, hsa-mir-1827, hsa-mir-183, hsa-mir-184, hsa-mir-185, hsa-mir-186, hsa-mir-187, hsa-mir-188, hsa-mir-18a, hsa-mir-18b, hsa-mir-1909, hsa-mir-190a, hsa-mir-190b,
hsa-mir-191, hsa-mir-1915, hsa-mir-192, hsa-mir-193a, hsa-mir-193b, hsa-mir-194-1, hsa-mir-194-2, hsa-mir-195, hsa-mir-196a-1, hsa-mir-196a-2, hsa-mir-196b, hsa-mir-197, hsa-mir-198, hsa-mir-199a-1, hsa-mir-199a-2, hsa-mir-199b, hsa-mir-19a, hsa-mir-19b-1, hsa-mir-19b-2, hsa-mir-200a, hsa-mir-200b, hsa-mir-200c, hsa-mir-202, hsa-mir-204, hsa-mir-205,
hsa-mir-208a, hsa-mir-208b, hsa-mir-20a, hsa-mir-20b, hsa-mir-21, hsa-mir-210, hsa-mir-211, hsa-mir-2110, hsa-mir-212, hsa-mir-214, hsa-mir-215, hsa-mir-216a, hsa-mir-216b, hsa-mir-217, hsa-mir-218-1, hsa-mir-218-2, hsa-mir-22, hsa-mir-221, hsa-mir-222, hsa-mir-223, hsa-mir-224, hsa-mir-2355, hsa-mir-23a, hsa-mir-23b, hsa-mir-24-1,
hsa-mir-24-2, hsa-mir-25, hsa-mir-26a-1, hsa-mir-26a-2, hsa-mir-26b, hsa-mir-27a, hsa-mir-27b, hsa-mir-28, hsa-mir-2861, hsa-mir-296, hsa-mir-297, hsa-mir-298, hsa-mir-299, hsa-mir-29a, hsa-mir-29b-1, hsa-mir-29b-2, hsa-mir-29c, hsa-mir-300, hsa-mir-301a, hsa-mir-301b, hsa-mir-302a, hsa-mir-302b, hsa-mir-302c, hsa-mir-302d, hsa-mir-302e,
hsa-mir-302f, hsa-mir-30a, hsa-mir-30b, hsa-mir-30c-1, hsa-mir-30c-2, hsa-mir-30d, hsa-mir-30e, hsa-mir-31, hsa-mir-3130-1, hsa-mir-3130-2, hsa-mir-3148, hsa-mir-3151, hsa-mir-3163, hsa-mir-3179-1, hsa-mir-3179-2, hsa-mir-3179-3, hsa-mir-3186, hsa-mir-3196, hsa-mir-32, hsa-mir-320a, hsa-mir-320b-1, hsa-mir-320b-2, hsa-mir-320c-1, hsa-mir-320c-2, hsa-mir-320d-1,
hsa-mir-320d-2, hsa-mir-320e, hsa-mir-323a, hsa-mir-323b, hsa-mir-324, hsa-mir-325, hsa-mir-326, hsa-mir-328, hsa-mir-329-1, hsa-mir-329-2, hsa-mir-330, hsa-mir-331, hsa-mir-335, hsa-mir-337, hsa-mir-338, hsa-mir-339, hsa-mir-33a, hsa-mir-33b, hsa-mir-340, hsa-mir-342, hsa-mir-345, hsa-mir-346, hsa-mir-34a, hsa-mir-34b, hsa-mir-34c,
hsa-mir-361, hsa-mir-362, hsa-mir-363, hsa-mir-365a, hsa-mir-365b, hsa-mir-367, hsa-mir-369, hsa-mir-370, hsa-mir-371a, hsa-mir-372, hsa-mir-373, hsa-mir-374a, hsa-mir-374b, hsa-mir-375, hsa-mir-376a-1, hsa-mir-376a-2, hsa-mir-376b, hsa-mir-376c, hsa-mir-377, hsa-mir-378a, hsa-mir-378b, hsa-mir-378c, hsa-mir-378d-1, hsa-mir-378d-2, hsa-mir-378e,
hsa-mir-378f, hsa-mir-378g, hsa-mir-378h, hsa-mir-378i, hsa-mir-379, hsa-mir-381, hsa-mir-382, hsa-mir-383, hsa-mir-384, hsa-mir-3940, hsa-mir-409, hsa-mir-410, hsa-mir-411, hsa-mir-421, hsa-mir-422a, hsa-mir-423, hsa-mir-424, hsa-mir-425, hsa-mir-4257, hsa-mir-429, hsa-mir-4306, hsa-mir-431, hsa-mir-432, hsa-mir-433, hsa-mir-448,
hsa-mir-449a, hsa-mir-449b, hsa-mir-449c, hsa-mir-450a-1, hsa-mir-450a-2, hsa-mir-450b, hsa-mir-451a, hsa-mir-451b, hsa-mir-452, hsa-mir-454, hsa-mir-455, hsa-mir-483, hsa-mir-484, hsa-mir-485, hsa-mir-487a, hsa-mir-487b, hsa-mir-488, hsa-mir-489, hsa-mir-490, hsa-mir-491, hsa-mir-492, hsa-mir-493, hsa-mir-494, hsa-mir-495, hsa-mir-497,
hsa-mir-498, hsa-mir-499a, hsa-mir-499b, hsa-mir-500a, hsa-mir-500b, hsa-mir-501, hsa-mir-502, hsa-mir-503, hsa-mir-504, hsa-mir-505, hsa-mir-506, hsa-mir-507, hsa-mir-508, hsa-mir-509-1, hsa-mir-509-2, hsa-mir-509-3, hsa-mir-510, hsa-mir-511, hsa-mir-512-1, hsa-mir-512-2, hsa-mir-513a-1, hsa-mir-513a-2, hsa-mir-513b, hsa-mir-513c, hsa-mir-514a-1,
hsa-mir-514a-2, hsa-mir-514a-3, hsa-mir-515-1, hsa-mir-515-2, hsa-mir-516a-1, hsa-mir-516a-2, hsa-mir-516b-1, hsa-mir-516b-2, hsa-mir-517a, hsa-mir-517c, hsa-mir-518a-1, hsa-mir-518a-2, hsa-mir-518b, hsa-mir-518c, hsa-mir-518e, hsa-mir-518f, hsa-mir-519a-1, hsa-mir-519a-2, hsa-mir-519b, hsa-mir-519c, hsa-mir-519d, hsa-mir-519e, hsa-mir-520a, hsa-mir-520b, hsa-mir-520c,
hsa-mir-520d, hsa-mir-520e, hsa-mir-520f, hsa-mir-520g, hsa-mir-520h, hsa-mir-521-1, hsa-mir-521-2, hsa-mir-522, hsa-mir-523, hsa-mir-524, hsa-mir-525, hsa-mir-526a-1, hsa-mir-526a-2, hsa-mir-526b, hsa-mir-527, hsa-mir-532, hsa-mir-539, hsa-mir-542, hsa-mir-544a, hsa-mir-544b, hsa-mir-545, hsa-mir-548a-1, hsa-mir-548a-2, hsa-mir-548a-3, hsa-mir-548b,
hsa-mir-548c, hsa-mir-548d-1, hsa-mir-548d-2, hsa-mir-550a-1, hsa-mir-550a-2, hsa-mir-550a-3, hsa-mir-550b-1, hsa-mir-550b-2, hsa-mir-551a, hsa-mir-552, hsa-mir-557, hsa-mir-561, hsa-mir-564, hsa-mir-567, hsa-mir-569, hsa-mir-570, hsa-mir-571, hsa-mir-572, hsa-mir-574, hsa-mir-575, hsa-mir-577, hsa-mir-582, hsa-mir-583, hsa-mir-584, hsa-mir-589,
hsa-mir-590, hsa-mir-591, hsa-mir-592, hsa-mir-593, hsa-mir-595, hsa-mir-596, hsa-mir-598, hsa-mir-599, hsa-mir-600, hsa-mir-601, hsa-mir-602, hsa-mir-603, hsa-mir-605, hsa-mir-608, hsa-mir-610, hsa-mir-611, hsa-mir-612, hsa-mir-614, hsa-mir-615, hsa-mir-616, hsa-mir-617, hsa-mir-619, hsa-mir-621, hsa-mir-622, hsa-mir-624,
hsa-mir-625, hsa-mir-627, hsa-mir-628, hsa-mir-629, hsa-mir-630, hsa-mir-632, hsa-mir-633, hsa-mir-635, hsa-mir-636, hsa-mir-637, hsa-mir-638, hsa-mir-640, hsa-mir-641, hsa-mir-642a, hsa-mir-642b, hsa-mir-646, hsa-mir-647, hsa-mir-648, hsa-mir-650, hsa-mir-652, hsa-mir-654, hsa-mir-655, hsa-mir-657, hsa-mir-658, hsa-mir-659,
hsa-mir-660, hsa-mir-661, hsa-mir-662, hsa-mir-663a, hsa-mir-663b, hsa-mir-668, hsa-mir-671, hsa-mir-675, hsa-mir-7-1, hsa-mir-7-2, hsa-mir-7-3, hsa-mir-708, hsa-mir-711, hsa-mir-718, hsa-mir-744, hsa-mir-758, hsa-mir-760, hsa-mir-765, hsa-mir-766, hsa-mir-767, hsa-mir-769, hsa-mir-873, hsa-mir-874, hsa-mir-885, hsa-mir-9-1,
hsa-mir-9-2, hsa-mir-9-3, hsa-mir-922, hsa-mir-92a-1, hsa-mir-92a-2, hsa-mir-92b, hsa-mir-93, hsa-mir-933, hsa-mir-935, hsa-mir-938, hsa-mir-941-1, hsa-mir-941-3, hsa-mir-941-4, hsa-mir-942, hsa-mir-944, hsa-mir-95, hsa-mir-96, hsa-mir-98, hsa-mir-99a, hsa-mir-99b
